# 2',3'-cyclic-nucleotide 2'-phosphodiesterase activity

Organism: Xenopus tropicalis
Source: Gene Ontology annotations
Aspect: molecular function
Evidence codes: IBA biological aspect of ancestor

Catalysis of the reaction: nucleoside 2',3'-cyclic phosphate + H2O = nucleoside 3'-phosphate.

Genes annotated directly (2):
- adprm (ADP-ribose/CDP-alcohol diphosphatase, manganese-dependent): enables, IBA
- adprm.2 (manganese-dependent ADP-ribose/CDP-alcohol diphosphatase gene2): enables, IBA

Identifier: GO:0008663
Parent terms: is a cyclic-nucleotide phosphodiesterase activity
